Phenotype: pterotic
Species: Danio rerio
Database: ZFIN single-gene phenotypes, by affected structure or process
Description: Paired cartilage bone that contacts the autosphenotic anteriorly, the parietal dorsally, the prootic ventrally, and the epiotic and exoccipital posteriorly. The pterotic encloses the horizontal semicircular canal of the inner ear. The lower edge of the pterotic contributes to the hyomandibular facet.
Identifier: ZFA:0000576
Synonyms: autopterotic
Parent terms: is a endochondral bone; part of otic region; part of dermatocranium; part of chondrocranium; part of neurocranium
Aspect: zebrafish anatomy

Genes whose perturbation gives this phenotype (1):
- msmo1 (methylsterol monooxygenase 1): (chondrocyte increased distribution) msmo1<nu7/nu7> ZDB-PUB-200521-6; (hypertrophic chondrocyte decreased distribution) msmo1<nu7/nu7> ZDB-PUB-200521-6; (growth plate cartilage morphogenesis decreased process quality) msmo1<nu7/nu7> ZDB-PUB-200521-6; 2 more
